# immunodeficiency 33

Organism: Danio rerio
Source: Alliance of Genome Resources disease annotations
Evidence codes: IEA electronic annotation

A combined immunodeficiency characterized by early-onset severe infection and variable immunological abnormalities that has material basis in hemizygous mutation in the IKBKG gene on chromosome Xq28.

Associated genes (1):
- ikbkg (inhibitor of nuclear factor kappa B kinase regulatory subunit gamma): implicated via orthology, IEA based on IKBKG (Hsa)

Identifier: DOID:0112003
Synonyms: AMCBX1; atypical mycobacterial infection, disseminated, X-linked 1; Atypical Mycobacterial Infection, Familial Disseminated, X-Linked 1; atypical mycobacteriosis, familial, X-linked 1; IMD33; IMMUNODEFICIENCY 33, MYCOBACTERIOSIS, X-LINKED
Parent terms: is a X-linked recessive disease; is a combined immunodeficiency; is a Nontuberculous Mycobacterium Infections
